Organism: Homo sapiens
Source: ChEA3 tissue library, circulatory
Content: genes co-expressed with the factor in samples of this tissue

Co-expressed genes (300):
CTD-2207L17.1, NCR3, POLR3GP2, RP1-96H9.5, RP11-767C6.1, CTD-2552B11.3, CTD-2396E7.7, MTND1P5, RPRM, SEC63P2, RNASE3, RP11-91J3.1, RP11-361M10.4, MTND6P11, IL20, RP3-365I19.2, NHLH2, NDUFAF4P1, TRAV4, RP11-366I13.3, IGHV1OR15-1, RP11-294C11.4, B3GNTL1P1, RP11-32B5.1, DLGAP2,
AC103563.2, AL139333.1, RP11-119J18.1, TRAJ34, RP11-134L4.2, RPL7P53, ELL2P2, FAM170B, OR13D1, IZUMO3, IBSP, CTBP2P1, LLPAC-136A2.1, CTB-161J7.1, RP1-90J20.10, RP11-804M7.2, AC009502.1, PRELID2P1, RPL23AP93, RP11-115N12.1, UPK3A, AC008984.6, RP4-810F7.1, LL22NC03-24A12.9, RP11-23B5.2,
SPHAR, PLEKHA3P1, OR6C75, TOMM20P2, KCNE2, RP11-293F5.8, AMD1P3, NF1P2, RPL7P51, DLEU7, CNMD, TRIM80P, AC008850.3, SPAG6, EIF4A3P1, RP11-290L1.7, RP11-479A21.1, RP11-506B6.5, RP11-696F10.1, TUBBP11, USP9YP34, IGLV2-28, OR7E10P, RP4-591B8.2, LGALS13,
XXBAC-BPG34I8.3, POM121L3P, USF1P1, TRBV20-1, SLC27A2, IGHVII-74-1, RAET1M, RP11-456P18.2, FXYD4, CTD-3148I10.9, UBE2V1P8, WI2-2334D6.1, ZSWIM2, BOLA3P3, RP11-139K1.2, HMGB3P7, ANKRD20A17P, AMD1P2, RPS2P1, ATP5MGP5, NDUFA5P5, PYDC1, CHIT1, EFHC2, RP6-43L17.1,
ATP2B2, TRDC, CAGE1, RP11-848D3.4, RBMX2P3, OR7E158P, TRAPPC2P2, INSM1, PDE6G, CCNHP1, KIR3DL2, CHCHD2P4, RP11-221H10.1, OR7E41P, UBE3AP2, RP11-136H13.2, CLLU1-AS1, RPS15AP6, CTD-3051L14.14, DNAI7, RP11-38C17.1, RP4-595K12.2, LSM3P5, OCSTAMP, FTLP19,
IGHV3-35, TCP10L3, RPLP1P11, MUCL1, RP11-925D8.3, MTND5P9, AURKC, ACSM5, RP11-274M17.2, C11orf98P1, CFAP144P2, DNAJC19P9, IGFLR1, RP4-758J24.4, HEY1, RP11-794C22.2, FAM133A, AC110620.1, AC005363.9, RP11-74C1.2, FAM177A1P1, KRTAP3-2, RPS7P3, RP11-422P24.9, RP11-30B1.1,
C3P1, PFN1P4, RP11-1029F8.1, RP1-152L7.9, ZNF101P1, DAZL, AC109638.1, RP11-440D17.6, ELOCP21, SEC63P1, CD300LB, OXER1, TMEM26, IL26, RP11-1079J22.1, RP11-159H10.1, RP11-561B11.1, HHLA2, HES1, SULT1C3, ASTL, TM4SF19-DYNLT2B, DCLK3, RP11-496I2.4, AC017104.4,
GCNA, CD83, RP3-486I3.4, FTOP1, TRAV20, CRYBB1, UTS2, PCOTH, ZNHIT1P1, RP11-251G23.2, RP11-136B18.1, SIGLEC5, RP1-13D10.3, GUCY1B2, RP11-175E9.2, CD5L, ARC, IL12A, BP-2189O9.2, RP3-369A17.2, VMO1, REXO1L6P, CHCHD2P6, TMPRSS11D, RP11-267M23.7,
LIPT2, ACSM5P1, SNX10, AC010184.1, DDX43, KRT18P5, RP11-649E7.8, CD80, DNAJB1, BIN2P1, RPL12P5, GUCY2D, RP11-40C6.2, ENTHD1, CLCA3P, RP11-294J22.5, UNCX, GADD45B, CTA-714B7.4, HIGD1B, TRAV6, HSPE1P3, NDUFB4P11, RP11-361A23.2, ISCA1P1,
RP11-686D22.10, TNNI2, SPP1, CTD-2262B20.1, KLF10, HSPE1P4, RP11-353N4.5, KRTAP10-11, RP11-368J21.3, PPIAL4C, AC011998.4, ALKAL2, HSPA6, AC009238.6, CKAP2P1, HMGB3P26, SPINK6, DNAJC12, RP11-689E3.2, CEP19, CD300LF, NFKBIA, RP11-341D18.6, MTCO2P2, MMP12,
SIGLEC7, RP11-756G12.1, CTD-2012J19.2, FOS, FTLP5, ATP5MFP1, RP11-101E19.7, CAMTA1, DLX5, GHSR, CHST13, VRTN, CLEC4M, IRX2, RAB39B, SRSF10P1, RBP5, HMGB1P21, RP5-837J1.1, RGS17P1, RP3-465N24.5, CCL23, RPL5P28, MTND5P24, IRGM,
RP11-119H12.4, FARSBP1, TXNP3, AL078584.1, RP11-12A2.1, HLA-DRB7, IL2RA, CTC-554D6.1, PRPF38AP2, NACA3P, CA2, AP000580.1, RP11-754I20.3, RPL29P23, FDX1P1, APOC1, RP11-255M6.1, THEM7P, SLC4A10, RP11-388K12.3, RP1-308E4.1, FTLP2, TMEM81, RPL5P17, CNTN6

Transcription factor: MYRFL (myelin regulatory factor like)
